Relations of Homo sapiens ZNF585A in MSigDB transcription factor motif sets, through Pathway Commons

ZNF585A has its expression controlled by ELK1; ETS1; GABPA; GABPB1; GABPB2.